# Primary somatosensory area, unassigned, layer 6b

Organism: Mus musculus
Source: Enrichr library Allen Brain Atlas
Set type: genes expressed above or below the brain average in a brain structure
Resource: http://www.brain-map.org/

Up-regulated or higher (301):
Kcnt2, Hinfp, Amdhd1, Bbs1, Glp2r, Kctd21, Ephb6, Sfmbt1, Bloc1s1, Afap1l1, Dstn, Sdk2, Vps72, Igsf21, Scgb1a1, Iqgap2, Snrpd1, Foxh1, Tbrg1, Trip6, Ubtd1, Hes1, Hddc3, Inppl1, Hecw2,
Ctdp1, Pip4p2, Cdh18, Jam3, Plekha2, Crisp2, Tbr1, Galnt14, Chsy3, Hace1, Ndfip2, Pir, Jdp2, Rab26, Ppp1ca, Eid3, Rxrg, Scn11a, Smap1, Fbxl3, Ier5, Bsnd, Cxxc5, Ppp6r1, Wdr91,
CCL21, Abcc5, Cckbr, Dkk3, Gpd2, Sgtb, Fbxo9, Drp2, Vwa2, Gng12, C21ORF59, Marchf5, Wee1, Cetn2, Terb1, Wnt10a, Pik3r1, Inf2, Ubxn6, Fli1, Dusp3, Krt80, Kcnh7, Faf2, Cab39,
Vps8, Igsf6, Mvd, Dock3, Plxna2, Lrrn4, Pacc1, Cyb5b, Klhl20, Arc, Psmb10, Trpm1, Sphk2, Pcdha12, Add1, Cenpb, Ticam2, Bnip3, Cggbp1, Unc93a, Atf6, Fbxl5, Cpped1, Ptgs1, Slitrk5,
Fasn, Serinc2, Rock1, Otop1, Satb1, Ppp1r35, Gkn1, Chmp4c, Arfgef1, Commd2, Pcdha9, Mpp1, Gripap1, Kcnk2, Psme4, Susd3, Fhod3, Klf9, Ppm1l, Krt20, Plekhm1, Dnmbp, Ryr2, Gtf2h5, Ide,
Rell1, Cacnb4, Rxfp2, Akap6, Tatdn3, Klk9, Mrpl4, Pou5f1, Acap3, Prickle1, Or2b11, Csf2ra, Myl4, Vps26a, Frmd8, Spmap2, Blnk, Sytl2, Rock2, Adck1, Sstr4, Acsl1, Vmp1, B3galt2, Kcnj6,
Mrpl27, Mapk9, Nptx1, Chmp1a, Clspn, Rapgef1, Bace1, Lrrc14b, Csnk2a1, Adam10, Pak5, Ppid, Ssbp3, Ptpn7, Ankrd53, Cwh43, Clec7a, Lpcat4, Rgs11, Ttc7, Ankrd17, Srsf1, Spic, Otx1, C7ORF25,
Sh3gl3, Sbsn, Cask, Ankrd28, Rb1, Pdlim1, Hoxa3, KIAA2018, Zfp281, Il1rn, Bpnt1, Slc8a1, C9ORF3, Tle4, Igfbp4, OR7A17, Pxk, Dolpp1, Wdr4, Ikzf3, Syt12, Tmem88, Rad52, Cldnd2, Cep57,
Pygl, Grm3, Aggf1, Moap1, Gdf1, Oas1b, C4ORF47, Gbp5, Ppme1, Krit1, Kdm2a, Ntm, Gins1, Ilf2, Scrg1, Irf5, Cyfip2, Tmem44, Psmc3, Taf9, Mtpn, Pin1, Lrp1, Dut, Pik3r5,
Mllt3, Pof1b, Igf2r, Tfec, Camk2g, Zdhhc9, Mipol1, Satb2, Khdrbs3, Mical1, Gfra2, Pcdha5, Fgfr1op2, Rnf24, Stim1, Nphs1, Tpbg, Rmnd1, Atxn7l3b, Usp44, Hs3st2, Nudcd3, Avp, Disc1, Ash1l,
ZNF408, C14ORF39, Clcn1, Ints7, Rps6ka5, Cdipt, Rbm4b, Hgs, Cfap70, Tsga13, Naa50, Epn2, Gpr21, Ndufc2, Mmp17, Rnf8, Ap4s1, Alas2, Rnf130, FAM205A, Fhip1b, Prkcb, Ak2, Arhgap25, Akirin1,
Polr3h, Klf5, Tmeff1, Tbc1d24, Nmt1, Prc1, Stim2, Pdlim5, ZNF471, Plaur, Spire1, Tanc2, Isg20l2, Fgf9, H1f6, Ccdc86, Arid3b, Atrip, Nos3, Nqo1, Pip5k1a, Arl5c, Cyp17a1, Ndst1, Ubxn1,
Nt5c

Down-regulated or lower (300):
Or51b6, Pla2g10, Rpusd4, Baiap2l1, Ece2, Slc34a1, Efemp2, Mylk, Eno4, Cox16, Ptger1, Hopx, Cimap1c, Gpr179, Zswim2, Arhgap30, Gucy2f, Heatr6, Slc18a2, Creb3l1, Prune2, Slc23a3, Asb4, Sp1, Or4n5,
Vash2, Wbp2nl, Hoxb6, Zfp521, Slc26a5, Tmem181a, Peg10, Cldn4, NAT6, Cfl2, Or1j1, Ppp4c, Pdgfd, N4bp2, Ebf3, Stat3, Acrv1, Kcnj16, Cachd1, Insl5, Usp18, Cyp2e1, Lhfpl3, ZNF627, Enox2,
Rsad2, Slc16a9, Col9a1, ZNF384, Il4, Scara5, Sft2d2, Or56a4, Suv39h2, Bend3, Tigd4, Ube2t, Dscc1, Bpifa1, Stat4, Txnrd2, Mettl21a, OR1I1, Scarb1, Hoxb13, A2m, Gabrq, Maged2, Shd, Cdkal1,
Glud1, CYP2C18, Itih3, Nox1, Dock11, Plekhf2, Ccne2, Ubl4b, Il27ra, OR1S1, Iqcf1, Slc1a6, Igf2, Mapk12, Ppih, Anxa1, Rcbtb2, Mia2, Ctf1, Serping1, Mfng, Peli2, Mrc1, Il17rc, Epyc,
Cdh23, Chpt1, Clhc1, Snx22, Colec11, Nlrp9b, Zfp618, Zfp263, Lhx5, Ppp1r3a, Tmem106c, G6pdx, Cldn12, Elof1, Il13ra1, ZNF208, Umod, Rhoc, Fgf17, Smpd2, Adhfe1, Slc17a6, Elmod2, Masp2, Zbtb41,
Ccdc182, Krtdap, Slc1a7, C7ORF62, P2ry10, Mlana, Ak8, Myl2, Nlrp2, Ly6g5b, Irf7, Isg20, Lcn9, Adcy7, Slc44a4, Msx1, Rab39a, Magt1, Crlf2, Slc10a7, Fbln1, C1ql2, G3bp1, Btbd16, Adamts1,
Hap1, Gna13, Mboat1, Scgb3a1, Crebzf, Kdm4d, Glra3, Pappa, Izumo3, Baiap3, Nt5e, Slc5a12, Rfx3, Mefv, Prrx2, Tmprss12, Slc26a11, Axl, Prss42, Dok7, Elf2, Tmem176a, Eras, Vat1l, Cav1,
C17ORF50, Cass4, Isl1, Akr1b10, Riok1, Pth, Ppef2, C11ORF94, Letmd1, Vav1, Pou2af3, Acadsb, Sds, Amy2b, Pla2r1, Nrg4, Mlc1, Kcnj13, Axin1, Cd93, Cetn1, Tst, Odf1, Spint2, Upk1b,
Slc34a3, Crygd, Cdk5, Fam76b, Dnajb13, Catsper3, Pah, Actr5, Sardh, Mmp15, Chtf18, Mageb1, Taok2, Hormad1, Eef1akmt2, Htr2c, Ly75, Decr1, Zfp423, Pdik1l, Tnni3k, Itga2, Mogat1, Wdr38, Plcd1,
Pts, Pcsk4, Tmem79, Aqp4, Ngb, Clrn3, Tnip3, Lilrb4a, C2, Tex11, Myc, Ccrl2, Adam28, Plek2, Mtm1, Eddm3b, Ostc, Mavs, Kif2c, Grb10, Ung, ZNF726, Lctl, C21ORF62, Stat1,
Arhgef40, CYP3A7, Apoc4, SULT1C3, Usp42, Tnfrsf13c, Zscan10, Snx4, Styxl1, Rec8, Lmod2, Pon2, Smtn, Pla1a, Abcg8, Haao, Mfsd6l, Palb2, Sytl3, Dppa4, Gpx7, ZNF804B, Tfpi, Slc17a2, Lrig1,
Cyb561d2, Myl9, Pcdhb1, Dctd, Il17rb, Nrp2, Ubl4a, Uap1l1, C17ORF74, C16ORF54, Pold2, Cmtm8, Ctrc, Cavin4, Serpinf1, Folr2, Sparc, Slc25a15, Dtna, Get1, Atf3, Btd, Msl1, Cp, Guca2a
